Organism: Homo sapiens
Source: Rat Genome Database Pathway Ontology annotations
Evidence codes: EXP inferred from experiment

Genes annotated directly: EXP from SMPDB (6):
ABCC8 CACNA1A CACNA2D2 CACNB1 INS SLC2A2

Pathway: potassium channel inhibitors pharmacodynamics pathway
The pathway of anti-diabetic drugs-target interaction and of the biochemical or physiological responses to them. Repaglinide, nateglinide and sulfonylurea are used as inhibitors of ATP-dependent potassium channel. By blocking the channel they stimulate insulin secretion to lower blood glucose level. Genetic variations can cause differences in the response of the organism to the drug.
Identifier: PW:0000725
Parent terms: is a anti-diabetic drug pathway
